Organism: Homo sapiens
Source: ChEA3 tissue library, prostate
Content: genes co-expressed with the factor in samples of this tissue

Co-expressed genes (300):
SCNN1B, RP11-468N14.1, RP11-704M14.2, SERPINA9, XKRYP6, SAA2, AC255093.2, RP11-665E10.5, PDE8B, ETV4, PRAC1, SPEM2, DCAF12L2, DAPL1, XKRYP4, XKRYP5, RP11-154D3.1, WDR13, ERAS, B4GALNT4, C19orf18, PLPP5, CXADR, ZNF395, SYCE1L,
FBP1, PNCK, SERPINA12, NOX1, EGF, RP11-218E15.1, NME4, NME3, UGT2B25P, KISS1R, COX5BP6, RP11-344E13.1, RP11-451J24.1, USP9YP19, TBC1D3, IGFBP2, H2AP, FOXB2, ZNF30, CCER2, RNASEH1P1, PCBP4, PPP1R1B, MAP1LC3A, SHISA8,
TNFRSF11A, VASN, CTD-2521M24.13, RP11-485B17.10, ENTPD2, INPPL1, CPT1B, SAA3P, RNASEH1P2, FRS3, MT1P3, SLC5A1, PPP1R12BP2, TPPP3, AC008268.2, PLD6, FN3K, SPEM1, RGS11, DSCR8, CYP4F32P, HLA-DRB9, LYPD6, PREX1, BRSK2,
CA10, PLPP2, RP11-570J4.1, LOC102724560, PHETA2, SPSB3, INPP5K, NPDC1, BTNL2, RP11-385M4.2, AC103563.3, DLG2, AMH, IGHVII-44-2, RP11-618I10.3, IGHV3-47, GREM2, IGHVIII-38-1, PATZ1, FAM13A, KDELR1, SLC25A15P4, RTN4RL1, CHST2, WDR45B,
RP11-570J4.2, CTC-458A3.1, AIRE, ADGRF5, HDAC5, CAMSAP3, PGAP3, RBM22P5, DSCR4, WDR24, HEXD, KRT17P4, GOLGA6L16P, SLC6A10P, ADGRL2, PIM3, CACNB1, GAA, CTAG1B, ZDHHC1, LRRC75B, DDHD2, NKX2-2, CRYM, CFAP410,
RP11-1E11.1, PIDD1, SSBP4, ASAP3, RP11-1036E20.7, NLGN2, INSIG2, TMEM45B, PDE3A, RBM22P3, RP4-669P10.19, MEX3A, RHOT2, IGHV3-41, PPP1R12BP1, AC136616.1, WDR90, CADPS2, CTAG1A, CALML5, GNB3, BRD1, EML6, ANO3, TMSB4Y,
PRR22, SELENOM, OR4N4, PRSS30P, IGFBP5, TRBV26OR9-2, IGSF8, IGHV3-35, AP001425.14, LOC401913, SULT4A1, SNX18P14, SRMS, MTA1, SMIM3, F5, DIRAS2, AC103563.2, PLPBP, RNF19BPY, AB019438.66, AC006033.22, AC103563.4, DDAH2, MDK,
CCDC183, USP9YP13, UCKL1, PTMS, VSTM2A, PEX6, CES5AP1, XXBAC-BPGBPG24O18.1, RP11-848P1.7, IGHV7-40, RYK, KB-1572G7.5, ENTREP1, DLX1, MOB2, GHRH, TRGJP2, PIK3C3, ID4, IFI27, ZNF734P, GUCY1B1, REC8, PRSS8, PRSS53,
AC009947.2, H1-0, CADM4, SGSM3, FBRS, NR0B1, RPS4Y1, MRPL48P1, RP11-294C11.3, TRABD, MCRIP1, SOWAHD, GATA2, SLC5A12, ELOCP17, AC000041.10, PIGQ, GRIN1, ABHD12, TMEM123, VN1R87P, RP11-548K12.4, DMRTC1B, FOXA1, TSPY12P,
TFEB, PRR14, RP11-115N12.1, CR769776.3, CTAG2, IGHVIV-44-1, HLA-DQB1, PABPN1, AC171558.1, DHRS2, RP11-1360M22.2, HOMER2P1, CYTH2, RP11-803B1.2, RP11-104H15.12, IFT140, TPTE, PRSS3P4, RUSF1, RP11-104C4.6, IGSF9, TCEA3, RP11-471J7.1, SH3GLB2, ZSCAN18,
ZNF358, CHKB-CPT1B, FPR3, OGFR, MSI1, RP11-191L9.5, FURIN, RBMY2AP, RP11-746M1.2, RFTN1P1, RBMY2HP, BEX4, ZNF385B, RP11-420K14.3, CRIP2, CIMAP1B, RP11-159D12.5, CDY18P, RP11-80F22.8, FGF7P2, AC255093.1, TMEM94, TSPY9, ZNF135, RAB11FIP3,
WNK2, OFD1P10Y, P3H3, DIPK2A, BAHCC1, DOK6, ME3, CLDN3, RP1-127L4.10, KAT2A, DNAJC4, CALY, PGRMC1, DMRTC1, ZNF725P, CTDSP1, PPP6R2, FAXDC2, RAC3, TUSC1, TSPY8, CRYBA4, FAM3A, AC007322.7, OR52B3P

Transcription factor: ZSCAN1 (zinc finger and SCAN domain containing 1)
